Organism: Homo sapiens
Source: DSigDB
Evidence: approved drug, PubChem bioassay activity

Targets (7):
- GRIN2B (glutamate ionotropic receptor NMDA type subunit 2B)
- GRIN1 (glutamate ionotropic receptor NMDA type subunit 1)
- GRIN2C (glutamate ionotropic receptor NMDA type subunit 2C)
- GRIN2A (glutamate ionotropic receptor NMDA type subunit 2A)
- GRIN2D (glutamate ionotropic receptor NMDA type subunit 2D)
- GRIN3B (glutamate ionotropic receptor NMDA type subunit 3B)
- GRIN3A (glutamate ionotropic receptor NMDA type subunit 3A)

Compound: Amantadine hydrochloride
